Gene set: positive regulation of nuclear-transcribed mrna poly(a) tail shortening
Species: Homo sapiens
Database: Harmonizome dataset GO Biological Process Annotations
Description: Any process that increases the frequency, rate or extent of poly(A) tail shortening of a nuclear-transcribed mRNA. Poly(A) tail shortening is the decrease in length of the poly(A) tail of an mRNA from full length to an oligo(A) length. (Gene Ontology, GO_0060213)
Link: http://amigo.geneontology.org/amigo/term/GO:0060213
Set type: biological process
Association: gene-biological process associations from curated gene annotations
Measurement: association by literature curation

Genes (11):
AGO2, BTG2, CNOT1, CNOT7, CPEB3, PABPC1, POLR2G, TNRC6B, TNRC6C, TOB1, ZFP36
